Organism: Homo sapiens
Source: Human Phenotype Ontology gene annotations

Genes with this phenotype in their diseases (14):
- COL17A1 (collagen type XVII alpha 1 chain): Late-onset junctional epidermolysis bullosa (ORPHA:79406)
- COL7A1 (collagen type VII alpha 1 chain): Autosomal recessive generalized dystrophic epidermolysis bullosa, severe form (ORPHA:79408, very frequent); Recessive dystrophic epidermolysis bullosa inversa (ORPHA:79409, frequent); Localized dystrophic epidermolysis bullosa, pretibial form (ORPHA:79410); 1 more
- IL12A (interleukin 12A): Primary biliary cholangitis (ORPHA:186, very rare)
- IL12RB1 (interleukin 12 receptor subunit beta 1): Primary biliary cholangitis (ORPHA:186, very rare)
- IRF5 (interferon regulatory factor 5): Primary biliary cholangitis (ORPHA:186, very rare)
- LAMA3 (laminin subunit alpha 3): Severe generalized junctional epidermolysis bullosa (ORPHA:79404, occasional)
- LAMB3 (laminin subunit beta 3): Severe generalized junctional epidermolysis bullosa (ORPHA:79404, occasional)
- LAMC2 (laminin subunit gamma 2): Severe generalized junctional epidermolysis bullosa (ORPHA:79404, occasional)
- MMEL1 (membrane metalloendopeptidase like 1): Primary biliary cholangitis (ORPHA:186, very rare)
- MMP1 (matrix metallopeptidase 1): Autosomal recessive generalized dystrophic epidermolysis bullosa, severe form (ORPHA:79408, very frequent)
- POU2AF1 (POU class 2 homeobox associating factor 1): Primary biliary cholangitis (ORPHA:186, very rare)
- SPIB (Spi-B transcription factor): Primary biliary cholangitis (ORPHA:186, very rare)
- TNFSF15 (TNF superfamily member 15): Primary biliary cholangitis (ORPHA:186, very rare)
- TNPO3 (transportin 3): Primary biliary cholangitis (ORPHA:186, very rare)

Further genes annotated to more specific terms (175):
ABCB1, ABCD1, ACADVL, ARL6, ARPC1B, ATAD1, ATP7A, BACH2, BBIP1, BBS1, BBS10, BBS12, BBS2, BBS4, BBS5, BBS7, BBS9, BCL10, CARD10, CARD11, CARD8, CARMIL2, CASP10, CDKN1B, CEP19,
CEP290, CFAP418, CHD8, CIITA, COG6, COPZ1, CTLA4, CYBC1, DCLRE1B, DEF6, DKC1, DNASE2, DOCK11, DOCK2, DOCK8, DSG1, ECE1, EDN3, EDNRB, ELANE, ELF4, ERBB2, ERBB3, F13A1, F13B,
FAS, FASLG, FCHO1, FCN3, FEM1B, FERMT1, FH, FNIP1, FOXP3, FXN, GDNF, GLRA1, GLRB, GPHN, GPIHBP1, GPR35, GRB10, GUCY2C, HLA-B, HLA-DRB1, HPS1, IARS1, IFT172, IFT27, IFT74,
IKBKG, IL10RA, IL10RB, IL17RC, IL21, IL37, IL6, INAVA, IPO8, IRF4, ITGAV, IVNS1ABP, JAK1, KDM6B, LMX1B, LRBA, LYN, LZTFL1, MAP3K7, MASP2, MEFV, MEN1, MKKS, MKS1, MMADHC,
MST1, MYH11, NCF2, NCF4, NFKBIA, NLRC4, NOD2, NOP10, NPHP1, NRTN, OPLAH, PGM3, PHGDH, PI4KA, PIGY, PIK3CD, PIK3CG, PLCG2, POLA1, PRF1, PSPH, PSTPIP1, PTPN6, RBCK1, REL,
RET, RFXANK, RIPK1, RNF31, RNU6ATAC, RPL11, RTEL1, SCAPER, SCLT1, SDCCAG8, SEMA3C, SEMA3D, SEMA4D, SHARPIN, SKIC2, SKIC3, SLC2A10, SLC37A4, SLC6A5, SLC9A3, SMAD2, SMAD3, SMO, SPOUT1, SREBF1,
STAT1, STAT3, STAT6, STX11, STXBP1, STXBP2, SYK, TCF4, TGFB1, TGFB2, TGFB3, TGFBR1, TGFBR2, TNFAIP3, TRAF3, TRAPPC11, TRIM32, TTC7A, TTC8, UNC13D, WAS, WDPCP, XIAP, ZAP70, ZFX

Phenotype: Gastrointestinal inflammation
Inflammation of the alimentary part of the gastrointestinal system.
Identifier: HP:0004386
Synonyms: GI inflammation
Parent terms: is a Increased inflammatory response; is a Functional abnormality of the gastrointestinal tract
Child terms with annotated genes: Inflammation of the large intestine (137); Crohn's disease (18); Esophagitis (43); Intestinal inflammation (1)
